retina (part 2 of 9)
Mus musculus, Alliance of Genome Resources curated wild-type expression

Identifier: EMAPA:17168
Parent terms: part of eye; part of eye posterior segment
Child terms with annotated genes: embryonic fissure (4); intraretinal space (3); optic disc (16); neural retina (2455); retina epithelium (667); retina limiting lamina (6); retina blood vessel (20)
Aspect: anatomical structure
Further genes annotated only to more specific terms: 1128

Genes expressed here, continued:
- Ahctf1: (TS28, RNA in situ) PMID:16602821; (TS23, RNA in situ) PMID:16602821
- Kcnh2: (TS28, RNase protection) PMID:14643686
- Ctxn1: (TS28, RNA in situ) PMID:15226823; (TS27, RNA in situ) PMID:15226823; 1 more
- Crlf3: (TS26, RNA in situ) PMID:15226823; (TS27, RNA in situ) PMID:15226823
- Morf4l1: (TS28, RT-PCR) PMID:23341629
- Ccn3: (TS28, RNA in situ) PMID:16602821; (TS23, RNA in situ) PMID:16602821
- Camk2g: (TS28, RNA in situ) PMID:16602821; (TS22, RNA in situ) PMID:14681479
- Nfe2: (TS23, RNA in situ) PMID:21267068
- Brdt: (TS23, RNA in situ) PMID:16602821
- Crxos: (TS26, RT-PCR) PMID:21779340; (TS28, RT-PCR) PMID:15703187; 2 more
- Os9: (TS22, RNA in situ) PMID:14681479
- Eml4: (TS28, RNA in situ) PMID:15226823
- Zfand5: (TS22, RNA in situ) PMID:14681479
- Cln3: (TS28, RNA in situ) PMID:16602821
- Dusp16: (TS28, RNA in situ) PMID:16602821; (TS23, RNA in situ) PMID:16602821; 1 more
- Pou3f2: (TS20, RNA in situ) PMID:15893976; (TS21, RNA in situ) PMID:15618518; 3 more
- S1pr4: (TS28, RNA in situ) PMID:16602821
- Fance: (TS28, RNA in situ) PMID:15226823
- Necab2: (TS21, RNA in situ) PMID:11641222
- Amelx: (TS26, immunohistochemistry) PMID:19097165
- Nr1h3: (TS21, RNA in situ) PMID:15618518
- Pkia: (TS22, RNA in situ) PMID:14681479
- Cdc6 (cell division cycle 6): (TS28, RNA in situ) PMID:16602821
- Bdp1: (TS22, RNA in situ) PMID:14681479
- Lynx1 (Ly6/neurotoxin 1): (TS28, RNA in situ) PMID:16602821; (TS22, RNA in situ) PMID:14681479; 1 more
- Tmem14c (transmembrane protein 14C): (TS23, RNA in situ) PMID:21267068
- Pcdh17: (TS22, RNA in situ) PMID:14681479
- Galnt9: (TS22, RNA in situ) PMID:14681479
- Enc1 (ectodermal-neural cortex 1): (TS28, RT-PCR) PMID:23341629; (TS22, RNA in situ) PMID:14681479; 2 more
- Kbtbd4: (TS23, RNA in situ) PMID:21267068
- Kyat1: (TS23, RNA in situ) PMID:21267068; (TS22, RNA in situ) PMID:14681479
- Ess2: (TS23, RNA in situ) PMID:16602821; (TS28, RNA in situ) PMID:16602821
- Tubb6: (TS28, RT-PCR) PMID:23341629
- Vegfa: (TS23, immunohistochemistry) PMID:17277743
- Rdh13: (TS22, RNA in situ) PMID:14681479
- Ndufs2: (TS22, RNA in situ) PMID:14681479
- Ndfip1: (TS27, RNA in situ) PMID:15226823; (TS28, RNA in situ) PMID:15226823
- Me2: (TS22, RNA in situ) PMID:14681479
- Kif5b: (TS22, RNA in situ) PMID:14681479
- Cnot8: (TS28, RT-PCR) PMID:23341629
- Tnni3: (TS22, RNA in situ) PMID:14681479
- Iars1: (TS22, RNA in situ) PMID:14681479
- Psat1: (TS22, RNA in situ) PMID:14681479
- Hephl1: (TS25, immunohistochemistry) PMID:20685892
- Epb41l3: (TS28, RNA in situ) PMID:16602821
- Umad1: (TS28, RNA in situ) PMID:16602821; (TS23, RNA in situ) PMID:16602821
- Cntn2: (TS26, immunohistochemistry) PMID:17722031; (TS27, immunohistochemistry) PMID:17722031; 3 more
- Atp2b1: (TS22, RNA in situ) PMID:14681479
- Cdk2ap1: (TS24, RT-PCR) PMID:17044933; (TS27, RT-PCR) PMID:17044933; 2 more
- Etv3: (TS27, RNA in situ) PMID:15618518; (TS23, RNA in situ) PMID:16602821; 1 more
- Rbm39: (TS23, RNA in situ) PMID:16602821; (TS26, RNA in situ) PMID:15226823; 1 more
- Actl6b: (TS23, RNA in situ) PMID:21267068
- Cdh18: (TS28, RNA in situ) PMID:16602821
- Rtn3: (TS21, RNA in situ) PMID:15618518; (TS27, RNA in situ) PMID:15618518
- Ywhae: (TS22, RNA in situ) PMID:14681479
- Pisd: (TS22, RNA in situ) PMID:14681479; (TS23, RNA in situ) PMID:16602821; 2 more
- Manf: (TS23, RNA in situ) PMID:16602821; (TS28, RNA in situ) PMID:16602821
- Tomm70a (translocase of outer mitochondrial membrane 70A): (TS22, RNA in situ) PMID:14681479
- Dcn: (TS22, RNA in situ) PMID:14681479; (TS28, RNA in situ) PMID:16602821
- Tcf3: (TS27, RNA in situ) PMID:15618518; (TS21, RNA in situ) PMID:15618518
- D930028M14Rik: (TS24, RNA in situ) PMID:17444492; (TS20, RNA in situ) PMID:17444492
- Cln8: (TS28, RNA in situ) PMID:16602821
- Akr1b1: (TS28, northern) PMID:7851421
- Nup50 (nucleoporin 50): (TS23, RNA in situ) PMID:16602821; (TS28, RNA in situ) PMID:16602821
- Ppp4r3b: (TS28, RNA in situ) PMID:16602821; (TS23, RNA in situ) PMID:16602821
- Ntm: (TS22, RNA in situ) PMID:14681479; (TS23, RNA in situ) PMID:16602821; 1 more
- Bmpr1b: (TS23, RNA in situ) PMID:16602821; (TS18, RNA in situ) PMID:9851982; 1 more
- Pitx1: (TS22, RNA in situ) PMID:14681479
- Sorcs1: (TS22, RNA in situ) PMID:11201086; (TS27, RNA in situ) PMID:11201086; 1 more
- Srsf1: (TS23, RNA in situ) PMID:16602821; (TS28, RNA in situ) PMID:16602821; 2 more
- Hadha: (TS22, RNA in situ) PMID:14681479
- Mm2pr: (TS23, RNA in situ) PMID:16602821; (TS28, RNA in situ) PMID:16602821
- Sv2b: (TS22, RNA in situ) PMID:14681479; (TS24, RNA in situ) PMID:15226823
- Septin7: (TS22, RNA in situ) PMID:14681479
- Bach1: (TS22, RNA in situ) PMID:14681479; (TS21, RNA in situ) PMID:15618518
- Rad9a: (TS24, RT-PCR) PMID:31609468; (TS27, RT-PCR) PMID:31609468; 1 more
- H2bc4: (TS22, RNA in situ) PMID:14681479
- Ptpn5: (TS23, RNA in situ) PMID:16602821; (TS28, RNA in situ) PMID:16602821
- Tymp (thymidine phosphorylase): (TS28, RNA in situ) PMID:16602821
- Hdac1: (TS25, RT-PCR) PMID:28028172; (TS24, RT-PCR) PMID:30179675; 10 more
- Atp5f1b: (TS22, RNA in situ) PMID:14681479; (TS23, RNA in situ) PMID:16602821; 1 more
- Pck2: (TS22, RNA in situ) PMID:14681479
- Foxe3: (TS22, RNA in situ) PMID:14681479
- Zswim8: (TS26, RNA in situ) PMID:15226823; (TS27, RNA in situ) PMID:15226823
- Npnt: (TS22, immunohistochemistry) PMID:38246333
- Mc3r: (TS23, RNA in situ) PMID:16602821; (TS28, RNA in situ) PMID:16602821
- Dapk1: (TS28, RNA in situ) PMID:16602821
- Rilpl2: (TS28, RT-PCR) PMID:23341629
- Minpp1: (TS22, RNA in situ) PMID:14681479
- Smc6: (TS28, RNA in situ) PMID:15226823; (TS27, RNA in situ) PMID:15226823; 1 more
- Mturn (maturin, neural progenitor differentiation regulator homolog (Xenopus)): (TS22, RNA in situ) PMID:24095902
- Atp5mc2 (ATP synthase membrane subunit c locus 2): (TS22, RNA in situ) PMID:14681479
- Mfng: (TS22, RNA in situ) PMID:14681479
- Abhd4: (TS28, RNA in situ) PMID:16602821; (TS23, RNA in situ) PMID:16602821
- Calm3: (TS22, RNA in situ) PMID:14681479
- Hagh: (TS22, RNA in situ) PMID:14681479
- Pcbp3: (TS27, RNA in situ) PMID:16033648; (TS22, RNA in situ) PMID:14681479; 1 more
- Ddx5: (TS22, RNA in situ) PMID:14681479
- Oxgr1: (TS28, immunohistochemistry) PMID:29771909
- Pcdhb22: (TS28, RT-PCR) PMID:18279309; (TS24, RT-PCR) PMID:18279309; 1 more
- Dnal4: (TS28, RNA in situ) PMID:16602821; (TS23, RNA in situ) PMID:16602821
- Ldhc: (TS22, RNA in situ) PMID:14681479
- Mcfd2: (TS28, RNA in situ) PMID:16602821; (TS23, RNA in situ) PMID:16602821
- Epb41l2: (TS28, RNA in situ) PMID:15226823; (TS28, RNA in situ) PMID:16602821
- Kcnh7: (TS28, RNase protection) PMID:14643686
- Arl4c: (TS28, RNA in situ) PMID:16602821; (TS23, RNA in situ) PMID:16602821
- Nes: (TS28, RNA in situ) PMID:16602821; (TS21, immunohistochemistry) PMID:22691363; 9 more
- Six3 (sine oculis-related homeobox 3): (TS27, RNA in situ) PMID:15618518; (TS28, RNA in situ) PMID:15703187; 10 more
- Rbm15b: (TS27, RNA in situ) PMID:16033648; (TS21, RNA in situ) PMID:16033648
- Tra2b: (TS27, RT-PCR) PMID:23932931; (TS27, western) PMID:23932931; 9 more
- Agtpbp1: (TS23, RNA in situ) PMID:16602821; (TS28, RNA in situ) PMID:16602821
- Pds5b: (TS22, RNA in situ) PMID:14681479
- Rnf2: (TS21, RNA in situ) PMID:15618518
- Sstr4: (TS23, RNA in situ) PMID:16602821; (TS28, RNA in situ) PMID:16602821
- Elovl5: (TS22, RNA in situ) PMID:14681479
- 4921533I20Rik: (TS27, RNA in situ) PMID:16033648
- Chrna6: (TS28, RNA in situ) PMID:16602821; (TS23, RNA in situ) PMID:16602821
- Dgkg: (TS28, RNA in situ) PMID:16602821; (TS22, RNA in situ) PMID:14681479
- Cyp26b1: (TS22, RNA in situ) PMID:14681479
- Ccr8: (TS28, RNA in situ) PMID:16602821
- Gys1 (glycogen synthase 1, muscle): (TS22, RNA in situ) PMID:14681479
- Ppfia4: (TS28, RNA in situ) PMID:16602821; (TS23, RNA in situ) PMID:16602821
- Gle1: (TS27, RNA in situ) PMID:16033648; (TS21, RNA in situ) PMID:16033648
- Stx1a: (TS28, RT-PCR) PMID:15939381; (TS23, immunohistochemistry) PMID:22411557
- Abcb7: (TS23, RNA in situ) PMID:16602821; (TS28, RNA in situ) PMID:16602821
- Rgr: (TS28, RT-PCR) PMID:26876013
- Slc25a3: (TS22, RNA in situ) PMID:14681479
- Krr1: (TS21, RNA in situ) PMID:16033648
- Slc39a1: (TS28, RT-PCR) PMID:23341629
- Smarca4 (SWI/SNF related, matrix associated, actin dependent regulator of chromatin, subfamily a, member 4): (TS21, RT-PCR) PMID:18816825; (TS21, RNA in situ) PMID:15618518; 2 more
- Cxcl13: (TS28, RNA in situ) PMID:16602821
- Ms4a1 (membrane-spanning 4-domains, subfamily A, member 1): (TS28, RNA in situ) PMID:16602821
- Crygb: (TS28, RNA in situ) PMID:16602821; (TS23, RNA in situ) PMID:16602821
- Ranbp3: (TS27, RNA in situ) PMID:16033648; (TS21, RNA in situ) PMID:16033648
- Six4: (TS27, RNA in situ) PMID:15618518
- Col6a1: (TS22, RNA in situ) PMID:14681479
- Sh3pxd2b: (TS24, RNA in situ) PMID:20137777
- Capn3: (TS23, RNA in situ) PMID:18385073; (TS25, RNA in situ) PMID:18385073; 1 more
- B3galt5: (TS28, knock-in reporter)
- Psen1: (TS23, RNA in situ) PMID:16602821; (TS28, RNA in situ) PMID:16602821
- Isl2: (TS27, RNA in situ) PMID:15618518; (TS21, immunohistochemistry) PMID:27172884; 4 more
- Ephb4: (TS23, RNA in situ) PMID:12971893
- Hdc: (TS28, RT-PCR) PMID:23341629
- Hnrnpk: (TS21, RNA in situ) PMID:16033648; (TS27, RNA in situ) PMID:16033648
- Aldoc: (TS22, RNA in situ) PMID:14681479; (TS28, RNA in situ) PMID:16602821
- Myo10: (TS28, RT-PCR) PMID:23341629; (TS28, RNA in situ) PMID:16602821
- Twist1: (TS21, RNA in situ) PMID:15618518; (TS28, RNA in situ) PMID:16602821; 1 more
- Mpc1: (TS23, RNA in situ) PMID:16602821; (TS28, RNA in situ) PMID:15226823; 2 more
- Vmn1r26: (TS21, RNA in situ) PMID:16033648
- D16Ertd472e: (TS20, immunohistochemistry) PMID:27404227
- Pdlim4: (TS28, RT-PCR) PMID:23341629
- Bclaf1 (BCL2-associated transcription factor 1): (TS28, RNA in situ) PMID:16602821; (TS23, RNA in situ) PMID:16602821
- Sst (somatostatin): (TS22, RNA in situ) PMID:14681479; (TS22, RNA in situ) PMID:17953485; 1 more
- Ciita: (TS23, RNA in situ) PMID:16602821; (TS28, RNA in situ) PMID:16602821
- Smarca2 (SWI/SNF related BAF chromatin remodeling complex subunit ATPase 2): (TS21, RT-PCR) PMID:18816825; (TS28, RT-PCR) PMID:18816825
- Pdia5: (TS28, RT-PCR) PMID:15163632
- Pik3c2g: (TS24, RNA in situ) PMID:15226823; (TS27, RNA in situ) PMID:15226823
- Zcchc17: (TS27, RNA in situ) PMID:16033648; (TS21, RNA in situ) PMID:16033648
- Acta2: (TS25, immunohistochemistry) PMID:12242711; (TS28, RT-PCR) PMID:21437200
- Nptx1: (TS28, RNA in situ) PMID:16602821; (TS23, RNA in situ) PMID:16602821
- Dlx2 (distal-less homeobox 2): (TS21, immunohistochemistry) PMID:21875655; (TS20, RNA in situ) PMID:21875655; 10 more
- Babam2: (TS28, RNA in situ) PMID:16602821
- Wfdc2 (WAP four-disulfide core domain 2): (TS28, RNA in situ) PMID:16602821; (TS23, RNA in situ) PMID:16602821
- Eml2: (TS24, RT-PCR) PMID:31609468; (TS28, RT-PCR) PMID:31609468; 1 more
- Rfc1: (TS21, RNA in situ) PMID:15618518; (TS27, RNA in situ) PMID:15618518
- Exosc6: (TS28, RNA in situ) PMID:16602821; (TS23, RNA in situ) PMID:16602821
- Sap18: (TS21, RNA in situ) PMID:15618518; (TS27, RNA in situ) PMID:15618518
- Asl: (TS22, RNA in situ) PMID:14681479
- Gnpat: (TS22, RNA in situ) PMID:14681479
- Dynlrb1: (TS28, RNA in situ) PMID:16602821; (TS23, RNA in situ) PMID:16602821
- Grik3: (TS24, RNA in situ) PMID:9051806; (TS26, RNA in situ) PMID:9051806
- Rfx7: (TS22, RNA in situ) PMID:14681479
- Rps6ka2 (ribosomal protein S6 kinase A2): (TS22, RNA in situ) PMID:14681479
- Fbxo2: (TS28, RT-PCR) PMID:21779340
- Cnn2: (TS28, RNA in situ) PMID:16602821
- Dmrta2: (TS22, RNA in situ) PMID:14681479
- Camk1g: (TS23, RNA in situ) PMID:16602821; (TS28, RNA in situ) PMID:16602821
- Phf3: (TS28, RNA in situ) PMID:16602821
- Thnsl1: (TS28, RNA in situ) PMID:16602821
- Csnk2a1: (TS28, RNA in situ) PMID:16602821; (TS23, RNA in situ) PMID:16602821; 1 more
- Snap91: (TS28, RNA in situ) PMID:16602821
- Ptcd2 (pentatricopeptide repeat domain 2): (TS21, RNA in situ) PMID:16033648; (TS27, RNA in situ) PMID:16033648
- Chrna4: (TS22, RNA in situ) PMID:14681479; (TS22, RNA in situ) PMID:17953485
- Pkm: (TS22, RNA in situ) PMID:14681479
- Shtn1 (shootin 1): (TS20, western) PMID:38935030; (TS20, immunohistochemistry) PMID:38935030; 3 more
- Grik4: (TS24, RNA in situ) PMID:9051806; (TS26, RNA in situ) PMID:9051806
- Bin1: (TS23, RNA in situ) PMID:16602821; (TS28, RNA in situ) PMID:16602821
- Akna: (TS23, RNA in situ) PMID:16602821; (TS22, RNA in situ) PMID:14681479; 1 more
- 9330159M07Rik: (TS28, RT-PCR) PMID:23341629
- Tlcd4: (TS28, knock-in reporter) PMID:42087192
- Tceal5: (TS21, RNA in situ) PMID:33100228
- Acsbg1: (TS23, RNA in situ) PMID:16602821; (TS28, RNA in situ) PMID:16602821
- Bcl2: (TS24, immunohistochemistry) PMID:8030757
- Rnf7: (TS21, RT-PCR) PMID:29361558; (TS28, western) PMID:29361558; 3 more
- Drd5 (dopamine receptor D5): (TS28, RNA in situ) PMID:16602821; (TS23, RNA in situ) PMID:16602821
- Irx5: (TS21, RNA in situ) PMID:15618518
- Khk: (TS28, RNA in situ) PMID:16602821
- Tenm2: (TS22, RNA in situ) PMID:17953485; (TS22, RNA in situ) PMID:14681479
- Macf1: (TS23, RNA in situ) PMID:16602821; (TS21, RNA in situ) PMID:15618518; 2 more
- Wscd1: (TS23, RNA in situ) PMID:21267068
- Klk8: (TS28, RNA in situ) PMID:16602821
- Lsm6 (LSM6 homolog, U6 small nuclear RNA and mRNA degradation associated): (TS21, RNA in situ) PMID:16033648
- Gm4129: (TS28, RNA in situ) PMID:16602821
- Ptma: (TS28, RNA in situ) PMID:16602821; (TS23, RNA in situ) PMID:16602821
- Crb1: (TS24, RNA in situ) PMID:11744384; (TS20, RNA in situ) PMID:11744384; 3 more
- Gramd1b: (TS28, RNA in situ) PMID:15226823
- Mir151: (TS26, RT-PCR) PMID:17597072; (TS28, RT-PCR) PMID:17597072; 2 more
- Lamtor3: (TS28, RNA in situ) PMID:15226823
- Cacng8: (TS23, RNA in situ) PMID:16602821; (TS28, RNA in situ) PMID:16602821
- Spata2: (TS23, RNA in situ) PMID:16602821; (TS28, RNA in situ) PMID:16602821
- Cops7b: (TS28, RNA in situ) PMID:16602821; (TS23, RNA in situ) PMID:16602821
- Chst15: (TS22, RNA in situ) PMID:14681479
- Lama1: (TS19, immunohistochemistry) PMID:17676646
- Rsph1: (TS22, RNA in situ) PMID:14681479
- Ogdh: (TS22, RNA in situ) PMID:14681479
- Srrm1: (TS27, RNA in situ) PMID:16033648; (TS23, RNA in situ) PMID:16602821; 2 more
- Chn1: (TS28, RNA in situ) PMID:16602821
- Clcn7: (TS23, RNA in situ) PMID:21267068
- Ptprd: (TS22, RNA in situ) PMID:14681479
- Esrrg: (TS28, knock-in reporter); (TS24, RNA in situ) PMID:11025225
- Insig2 (insulin induced gene 2): (TS28, RNA in situ) PMID:16602821; (TS23, RNA in situ) PMID:16602821
- Pabpc4: (TS21, RNA in situ) PMID:16033648; (TS27, RNA in situ) PMID:16033648
- Stat5a (signal transducer and activator of transcription 5A): (TS28, RNA in situ) PMID:16602821; (TS23, RNA in situ) PMID:16602821
- Wipi1: (TS28, RNA in situ) PMID:15226823
- Enah: (TS23, RNA in situ) PMID:16602821; (TS28, RNA in situ) PMID:16602821
- Chchd3: (TS23, RNA in situ) PMID:16602821; (TS28, RNA in situ) PMID:16602821
- Crocc: (TS28, western) PMID:12427867
- Kcnab2: (TS28, RNA in situ) PMID:16602821
- Nr1h2: (TS27, RNA in situ) PMID:15618518; (TS21, RNA in situ) PMID:15618518
- Fcer1g: (TS23, RNA in situ) PMID:16602821; (TS28, RNA in situ) PMID:16602821
- Apc: (TS23, RNA in situ) PMID:16602821; (TS28, RNA in situ) PMID:16602821
- Sp4: (TS20, RNA in situ) PMID:8660867; (TS26, immunohistochemistry) PMID:14576192
- Ensa: (TS23, RNA in situ) PMID:16602821; (TS28, RNA in situ) PMID:16602821
- Dnajb1: (TS23, RNA in situ) PMID:16602821; (TS28, RNA in situ) PMID:16602821
- Ndrg1: (TS21, RNA in situ) PMID:15618518; (TS27, RNA in situ) PMID:15618518
- Myl3: (TS26, RT-PCR) PMID:25172430
- Chst2: (TS22, RNA in situ) PMID:14681479
- Cit: (TS28, RNA in situ) PMID:16602821; (TS23, RNA in situ) PMID:16602821
- Tgif2 (TGFB-induced factor homeobox 2): (TS22, RNA in situ) PMID:14681479
- Aplnr: (TS28, RNA in situ) PMID:16602821
- Cxcl9: (TS28, RNA in situ) PMID:16602821; (TS23, RNA in situ) PMID:16602821
- Ddx19a: (TS21, RNA in situ) PMID:16033648; (TS27, RNA in situ) PMID:16033648
- Thap6: (TS23, RNA in situ) PMID:16602821; (TS28, RNA in situ) PMID:16602821
- Gstm5: (TS22, RNA in situ) PMID:14681479
- Aifm2: (TS28, RNA in situ) PMID:16602821; (TS23, RNA in situ) PMID:16602821
- Nedd8: (TS28, RNA in situ) PMID:16602821; (TS23, RNA in situ) PMID:16602821
- Gm5577: (TS23, RNA in situ) PMID:21267068
- Rps9 (ribosomal protein S9): (TS26, RT-PCR) PMID:25172430
- Cyfip2: (TS28, RNA in situ) PMID:16602821; (TS23, RNA in situ) PMID:16602821
- Cnot6: (TS22, RNA in situ) PMID:14681479
- Ndn: (TS22, RNA in situ) PMID:14681479
- Mbd2: (TS28, RNA in situ) PMID:16602821; (TS23, RNA in situ) PMID:16602821
- Csnk2a2: (TS22, RNA in situ) PMID:14681479
- Pcdh15: (TS28, RT-PCR) PMID:19805139
- Ddit3: (TS28, RNA in situ) PMID:15226823
- Bax: (TS28, RNA in situ) PMID:16602821
- Fkbp2: (TS23, RNA in situ) PMID:16602821; (TS28, RNA in situ) PMID:16602821
- Cd248: (TS28, immunohistochemistry) PMID:16965941
- Chn2: (TS28, RNA in situ) PMID:16602821
- Maob: (TS28, RNA in situ) PMID:16602821; (TS23, RNA in situ) PMID:16602821
- Slc38a10: (TS22, RNA in situ) PMID:14681479
- Klc1: (TS23, RNA in situ) PMID:16602821; (TS28, RNA in situ) PMID:16602821
- Sstr2: (TS23, RNA in situ) PMID:16602821; (TS28, RNA in situ) PMID:16602821
- Gng8: (TS28, RT-PCR) PMID:8858601
- Itm2b: (TS23, RNA in situ) PMID:16602821; (TS28, RNA in situ) PMID:16602821
- Ndrg4: (TS28, RNA in situ) PMID:16602821; (TS27, RNA in situ) PMID:15618518; 1 more
- Phf10: (TS28, RT-PCR) PMID:23341629; (TS27, RNA in situ) PMID:15618518
- F2rl3: (TS28, RNA in situ) PMID:16602821
- Aldh1l1: (TS22, RNA in situ) PMID:14681479
- B130021B11Rik: (TS27, RNA in situ) PMID:17444492; (TS24, RNA in situ) PMID:17444492
- Grk5: (TS28, knock-in reporter)
- Prkca (protein kinase C, alpha): (TS28, immunohistochemistry) PMID:30991053; (TS28, immunohistochemistry) PMID:30924851; 1 more
- Yy1: (TS28, western) PMID:22714890; (TS28, RT-PCR) PMID:22714890
- Chrna7: (TS23, RNA in situ) PMID:16602821; (TS28, RNA in situ) PMID:16602821
- Smad2: (TS21, RNA in situ) PMID:15618518; (TS21, RNA in situ) PMID:9566949
- AI426330: (TS22, RNA in situ) PMID:15226823; (TS28, RNA in situ) PMID:15226823
- Ano8: (TS20, RNA in situ) PMID:19059364; (TS26, RNA in situ) PMID:19059364
- Ddx39a: (TS21, RNA in situ) PMID:16033648; (TS27, RNA in situ) PMID:16033648
- Rrm1: (TS22, RNA in situ) PMID:14681479
- Foxp4: (TS28, RNA in situ) PMID:16602821; (TS27, RNA in situ) PMID:15618518; 1 more
- Chodl (chondrolectin): (TS22, RNA in situ) PMID:14681479
- Fabp7: (TS28, RNA in situ) PMID:16602821; (TS28, RT-PCR) PMID:15163632
- Ppp1cb: (TS28, RT-PCR) PMID:18432318; (TS28, western) PMID:18432318
- Sfrp1: (TS28, RNA in situ) PMID:16602821; (TS23, RNA in situ) PMID:16602821; 2 more
- Ank1: (TS28, RNA in situ) PMID:16602821
- Syt6: (TS22, RNA in situ) PMID:14681479; (TS22, RNA in situ) PMID:17953485
- Nrip1 (nuclear receptor interacting protein 1): (TS22, RNA in situ) PMID:14681479; (TS28, RNA in situ) PMID:16602821; 2 more
- Gtf2e1: (TS22, RNA in situ) PMID:14681479
- Ralgds: (TS28, RNA in situ) PMID:15226823; (TS26, RNA in situ) PMID:15226823; 1 more
- Inpp5e: (TS22, RNA in situ) PMID:14681479
- Lhx6: (TS21, RNA in situ) PMID:24333658; (TS22, RNA in situ) PMID:14681479
- Pde6d: (TS22, RNA in situ) PMID:14681479
- Pierce1: (TS28, RT-PCR) PMID:23341629
- Pcyt2: (TS22, RNA in situ) PMID:14681479
- Coxfa4: (TS22, RNA in situ) PMID:14681479
- Lrpap1: (TS28, RNA in situ) PMID:16602821; (TS23, RNA in situ) PMID:16602821
- Eif2b5: (TS28, RNA in situ) PMID:16602821; (TS23, RNA in situ) PMID:16602821
- Scg3: (TS23, RNA in situ) PMID:21267068
- Gnai3: (TS24, RNA in situ) PMID:26755700; (TS27, RNA in situ) PMID:26755700; 1 more
- Dpyd (dihydropyrimidine dehydrogenase): (TS23, RNA in situ) PMID:21267068
- Rbm41: (TS27, RNA in situ) PMID:16033648; (TS21, RNA in situ) PMID:16033648
- Pde1b: (TS22, RNA in situ) PMID:17953485; (TS22, RNA in situ) PMID:14681479
- Vangl1: (TS25, RNA in situ) PMID:16487141
- Snd1: (TS21, RNA in situ) PMID:16033648; (TS27, RNA in situ) PMID:16033648
- Or1e21: (TS28, RNA in situ) PMID:16602821; (TS23, RNA in situ) PMID:16602821
- Farp2: (TS28, RNA in situ) PMID:16602821
- Rnf14: (TS21, RNA in situ) PMID:15618518
- Btg1 (BTG anti-proliferation factor 1): (TS28, RNA in situ) PMID:16602821
- Chaf1b: (TS22, RNA in situ) PMID:14681479
- Ano1: (TS20, RNA in situ) PMID:19059364; (TS22, RNA in situ) PMID:14681479; 4 more
- Adarb1: (TS23, RNA in situ) PMID:16602821; (TS28, RNA in situ) PMID:16602821
- Kcne2: (TS28, RT-PCR) PMID:23341629; (TS22, RNA in situ) PMID:14681479
- Galns: (TS22, RNA in situ) PMID:20503373
- Rpl17: (TS26, RNA in situ) PMID:15226823; (TS28, RNA in situ) PMID:15226823; 1 more
- Htr4: (TS23, RNA in situ) PMID:16602821; (TS28, RNA in situ) PMID:16602821
- Hdac2: (TS24, western) PMID:30179675; (TS25, RT-PCR) PMID:28028172; 9 more
- Syt13: (TS22, RNA in situ) PMID:14681479
- Rbpms2: (TS27, RNA in situ) PMID:16033648; (TS21, RNA in situ) PMID:16033648
- Itsn2: (TS23, RNA in situ) PMID:16602821; (TS28, RNA in situ) PMID:16602821
- Homer2: (TS22, RNA in situ) PMID:32070057; (TS22, immunohistochemistry) PMID:32070057
- Ccrl2: (TS28, RNA in situ) PMID:16602821; (TS23, RNA in situ) PMID:16602821
- Ndufb10: (TS22, RNA in situ) PMID:14681479
- Cdh24: (TS28, RNA in situ) PMID:25126785
- Baz2a: (TS23, RNA in situ) PMID:16602821; (TS28, RNA in situ) PMID:16602821
- Avpr1a: (TS23, RNA in situ) PMID:16602821; (TS28, RNA in situ) PMID:16602821
- Apod (apolipoprotein D): (TS23, RNA in situ) PMID:16602821; (TS28, RNA in situ) PMID:16602821
- Glce: (TS23, RNA in situ) PMID:16602821; (TS28, RNA in situ) PMID:16602821; 1 more
- Nsg2: (TS23, RNA in situ) PMID:21267068
- Mab21l1: (TS22, RNA in situ) PMID:10556287; (TS22, RNA in situ) PMID:10349626; 2 more
- Wnt5b (WNT family member 5B): (TS23, RNA in situ) PMID:16602821; (TS28, RNA in situ) PMID:16602821
- Ascc1: (TS21, RNA in situ) PMID:16033648; (TS27, RNA in situ) PMID:16033648
- Rab23: (TS23, RNA in situ) PMID:16602821; (TS28, RNA in situ) PMID:16602821
- Atp6v1h: (TS22, RNA in situ) PMID:14681479
- Ppp2r2b: (TS28, western) PMID:18432318; (TS28, RT-PCR) PMID:15163632; 1 more
- Kcnab3 (potassium voltage-gated channel, shaker-related subfamily, beta member 3): (TS28, RNA in situ) PMID:16602821; (TS23, RNA in situ) PMID:16602821
- Pi4k2a: (TS22, RNA in situ) PMID:14681479
- Cfdp1: (TS23, RNA in situ) PMID:16602821; (TS24, RNA in situ) PMID:10415329; 1 more
- Prdm13: (TS24, RNA in situ) PMID:23639443
- Mki67: (TS27, immunohistochemistry) PMID:12368262; (TS27, immunohistochemistry) PMID:35191836; 15 more
- Hcfc2: (TS23, RNA in situ) PMID:16602821; (TS28, RNA in situ) PMID:16602821
- Slc6a2 (solute carrier family 6 (neurotransmitter transporter, noradrenalin), member 2): (TS28, RT-PCR) PMID:23341629
- Pbx1: (TS20, RT-PCR) PMID:21875655
- Epcam: (TS28, RNA in situ) PMID:16602821
- Pofut3: (TS28, RNA in situ) PMID:16602821; (TS23, RNA in situ) PMID:16602821
- Tax1bp3: (TS28, RT-PCR) PMID:23341629
- Anp32a: (TS22, RNA in situ) PMID:14681479
- Wwc1: (TS28, RT-PCR) PMID:15163632
- Rnf19a: (TS27, RNA in situ) PMID:15618518
- Hddc3: (TS28, RNA in situ) PMID:16602821; (TS23, RNA in situ) PMID:16602821
- Adipor1: (TS28, RT-PCR) PMID:23341629; (TS24, RNA in situ) PMID:15226823; 2 more
- Cpt2: (TS23, RNA in situ) PMID:16602821; (TS22, RNA in situ) PMID:14681479; 1 more
- Meig1: (TS28, RT-PCR) PMID:23341629
- Sdcbp: (TS23, RNA in situ) PMID:16602821; (TS28, RNA in situ) PMID:16602821
- Cdk5r1: (TS28, RNA in situ) PMID:16602821; (TS22, RNA in situ) PMID:14681479; 2 more
- Efnb1: (TS28, RNA in situ) PMID:16602821; (TS23, RNA in situ) PMID:16602821; 1 more
- Lrfn5: (TS28, RNA in situ) PMID:16602821; (TS23, RNA in situ) PMID:16602821
- Cngb3: (TS28, RT-PCR) PMID:19014374
- Rcvrn: (TS28, immunohistochemistry) PMID:30924851; (TS28, northern) PMID:20026326
- F2rl1: (TS28, RT-PCR) PMID:20152175; (TS28, RNA in situ) PMID:16602821
- Myt1l: (TS23, RNA in situ) PMID:16602821; (TS21, RNA in situ) PMID:15618518; 1 more
- Alms1: (TS28, RNA in situ) PMID:16602821; (TS23, RNA in situ) PMID:16602821
- Ipo8: (TS23, RNA in situ) PMID:16602821; (TS28, RNA in situ) PMID:16602821
- Acsl6: (TS22, RNA in situ) PMID:14681479
- Ptprg: (TS23, RNA in situ) PMID:16602821; (TS28, RNA in situ) PMID:16602821
- Dbx2: (TS21, RNA in situ) PMID:15618518
- Krtcap2 (keratinocyte associated protein 2): (TS27, RNA in situ) PMID:15226823; (TS20, RNA in situ) PMID:15226823; 4 more
- Slc3a2: (TS28, western) PMID:31396687; (TS28, RT-PCR) PMID:31396687
- Ndufs4: (TS22, RNA in situ) PMID:14681479
- Cdh2: (TS28, immunohistochemistry) PMID:17064680; (TS28, RNA in situ) PMID:12126948; 2 more
- Celf5: (TS21, RNA in situ) PMID:16033648; (TS27, RNA in situ) PMID:16033648
- Gdnf: (TS23, RNA in situ) PMID:16602821; (TS28, RNA in situ) PMID:16602821
- Tox: (TS21, RNA in situ) PMID:15618518
- Tenm1: (TS22, RNA in situ) PMID:14681479
- Asb5: (TS28, RNA in situ) PMID:16602821; (TS23, RNA in situ) PMID:16602821
- Unc5c: (TS26, RNA in situ) PMID:30905607; (TS23, RNA in situ) PMID:16602821; 10 more
- Nme1: (TS22, knock-in reporter) PMID:12848338; (TS22, RNA in situ) PMID:14681479
- Arf6: (TS28, RNA in situ) PMID:16602821
- Gabra1: (TS28, RNA in situ) PMID:16602821
- Atg4c: (TS23, RNA in situ) PMID:16602821; (TS28, RNA in situ) PMID:16602821
- Nrg1: (TS26, RNA in situ) PMID:9342050
- Klf12: (TS21, RNA in situ) PMID:15618518
- Uqcrh: (TS22, RNA in situ) PMID:14681479; (TS23, RNA in situ) PMID:21267068
- Rbms2: (TS21, RNA in situ) PMID:16033648; (TS27, RNA in situ) PMID:16033648
- Tm9sf4: (TS23, RNA in situ) PMID:16602821; (TS28, RNA in situ) PMID:16602821
- Tspyl2: (TS28, RNA in situ) PMID:16602821; (TS23, RNA in situ) PMID:16602821
- Kpna2: (TS22, RNA in situ) PMID:14681479
- Prkd3: (TS22, immunohistochemistry) PMID:18439271
- Nr6a1 (nuclear receptor subfamily 6, group A, member 1): (TS21, RNA in situ) PMID:15618518
- Smc2: (TS22, RNA in situ) PMID:14681479
- Nutf2: (TS28, RNA in situ) PMID:15226823
- Zcchc14: (TS21, RNA in situ) PMID:15618518
- Ntrk1: (TS28, RNA in situ) PMID:16602821
- Rgmb: (TS22, RNA in situ) PMID:14749425; (TS22, RNA in situ) PMID:17942375; 1 more
- Or8b39: (TS28, RNA in situ) PMID:16602821; (TS23, RNA in situ) PMID:16602821
- Id3: (TS27, RT-PCR) PMID:19191219; (TS21, RNA in situ) PMID:15618518; 1 more
- Acaa2: (TS22, RNA in situ) PMID:14681479
- Foxa1: (TS23, RNA in situ) PMID:16602821; (TS21, RNA in situ) PMID:15618518; 1 more
- Pla2g4c: (TS28, RNA in situ) PMID:16602821; (TS23, RNA in situ) PMID:16602821
- Dlg1: (TS23, RNA in situ) PMID:16602821; (TS28, RNA in situ) PMID:16602821
- Pabpn1l (poly(A)binding protein nuclear 1-like): (TS28, RT-PCR) PMID:23341629
- Mageh1: (TS22, RNA in situ) PMID:14681479; (TS23, RNA in situ) PMID:21267068
- Eif3h: (TS28, RNA in situ) PMID:16602821
- Gm20186: (TS22, RNA in situ) PMID:14681479
- Cdk6: (TS28, RNA in situ) PMID:16602821; (TS23, RNA in situ) PMID:16602821; 1 more
- Shox2: (TS21, RNA in situ) PMID:15618518; (TS27, RNA in situ) PMID:15618518
- Pax6: (TS20, RNA in situ) PMID:10373304; (TS24, RNA in situ) PMID:15226823; 37 more
- Npr2: (TS22, RNA in situ) PMID:14681479
- Kif5c: (TS20, RNA in situ) PMID:15226823; (TS24, RNA in situ) PMID:15226823; 1 more
- Htr1d: (TS28, RNA in situ) PMID:16602821; (TS23, RNA in situ) PMID:16602821
- Nlgn3: (TS28, RNA in situ) PMID:16602821; (TS23, RNA in situ) PMID:16602821
- Tmem33: (TS28, RNA in situ) PMID:16602821
- Mir207 (microRNA 207): (TS23, RNA in situ) PMID:21267068
- Nfrkb: (TS22, RNA in situ) PMID:14681479
- Acp2: (TS28, RNA in situ) PMID:16602821
- Hnrnpl: (TS27, RNA in situ) PMID:16033648; (TS21, RNA in situ) PMID:16033648
- Ppm1n: (TS28, RNA in situ) PMID:16602821; (TS23, RNA in situ) PMID:16602821
- Grin3b: (TS23, RNA in situ) PMID:16602821; (TS28, RNA in situ) PMID:16602821
- Ndufa12 (NADH:ubiquinone oxidoreductase subunit A12): (TS22, RNA in situ) PMID:14681479
- Nrarp: (TS28, RNA in situ) PMID:15226823
- Sesn2: (TS28, RNA in situ) PMID:16602821
- Slc27a3: (TS22, RNA in situ) PMID:14681479
- Cryge: (TS28, RNA in situ) PMID:16602821
- Samd11: (TS28, northern) PMID:16539743; (TS28, RT-PCR) PMID:16539743; 1 more
- Stab1: (TS21, RT-PCR) PMID:30333037
- Cdkn2c: (TS28, RNA in situ) PMID:16602821; (TS23, RNA in situ) PMID:16602821
- Cst3: (TS23, RNA in situ) PMID:16602821; (TS28, RNA in situ) PMID:16602821
- Atp5pf: (TS22, RNA in situ) PMID:14681479
- Gli2: (TS23, RNA in situ) PMID:16602821; (TS28, RNA in situ) PMID:16602821; 2 more
- Sf1: (TS23, RNA in situ) PMID:16602821; (TS27, RNA in situ) PMID:16033648; 3 more
- Pdgfra: (TS20, immunohistochemistry) PMID:7649812
- Mtcl1: (TS23, RNA in situ) PMID:21267068
